Organism: Caenorhabditis elegans
Source: Gene Ontology annotations
Aspect: molecular function
Evidence codes: IEA electronic annotation

Genes annotated directly (1):
- sfa-1 (Branchpoint-bridging protein): enables, IEA

GO term: pre-mRNA branch point binding
Binding to a pre-mRNA branch point sequence, located upstream of the 3' splice site.
Identifier: GO:0045131
Parent terms: is a pre-mRNA binding
